NBEAL1
Homo sapiens, miEAA, NPInter mature

microRNAs (20):
hsa-miR-548t-5p hsa-miR-486-3p hsa-miR-493-3p hsa-miR-744-3p hsa-miR-367-3p hsa-miR-3146 hsa-miR-4292 hsa-miR-103b hsa-miR-124-3p hsa-miR-3192-5p hsa-miR-376b-3p hsa-miR-4312 hsa-miR-1270 hsa-miR-375-3p hsa-miR-376a-3p hsa-miR-1206 hsa-miR-140-3p hsa-miR-1285-3p hsa-miR-612 hsa-miR-876-3p
